Gene list: Fabry Disease
Species: Homo sapiens
Database: Harmonizome dataset HuGE Navigator Gene-Phenotype Associations
Description: OMIM mapping confirmed by DO. [SN]. (Human Disease Ontology, DOID_14499)
Set type: phenotype
Association: gene-phenotype associations by automated GWAS curation
Measurement: genetic association by text-mining

Genes (13):
ACE, AGT, AGTR1, CRP, GLA, IL10, IL1A, IL1B, IL6, NOS3, PON1, TNF, VDR
